# regulation of presynapse assembly

Organism: Caenorhabditis elegans
Source: Gene Ontology annotations
Aspect: biological process
Evidence codes: IDA direct assay; IGI genetic interaction; IMP mutant phenotype

Any process that modulates the frequency, rate or extent of presynapse assembly.

Genes annotated directly (5):
- vps-35 (Vacuolar protein sorting-associated protein 35): involved in, IGI with UniProtKB:P37840, UniProtKB:Q04637 (occurs in cholinergic neuron) PMID:25533483
- rpm-1 (E3 ubiquitin-protein ligase rpm-1): involved in, IGI with cebp-1 PMID:19737525; IGI with mak-2 PMID:19737525
- cebp-1 (CCAAT/enhancer-binding protein homolog 1): involved in, IGI with rpm-1 PMID:19737525
- atg-9 (Autophagy-related protein 9): involved in, IDA PMID:27396362; IMP PMID:27396362
- mak-2 (MAP kinase-activated protein kinase mak-2): involved in, IGI with rpm-1 PMID:19737525; IMP PMID:19737525

Further genes annotated to more specific terms (3):
gon-1, syd-2, unc-104

Identifier: GO:1905606
Synonyms: regulation of presynapse biogenesis; regulation of presynaptic terminal assembly
Parent terms: is a regulation of synapse assembly; is a regulation of presynapse organization
Regulates: regulates presynapse assembly
Child terms with annotated genes: negative regulation of presynapse assembly (1); positive regulation of presynapse assembly (3)
